miRNA catabolic process
Homo sapiens, Harmonizome dataset GO Biological Process Annotations 2023

The chemical reactions and pathways resulting in the breakdown of miRNA, microRNA, a class of single-stranded RNA molecules of about 21-23 nucleotides in length, which regulates gene expression. (Gene Ontology, GO_0010587)

Link: http://amigo.geneontology.org/amigo/term/GO_0010587
Set type: biological process
Association: gene-biological process associations from curated gene annotations
Measurement: association by literature curation

Genes (11):
- ZC3H12A (zinc finger CCCH-type containing 12A)
- LIN28A (lin-28 RNA binding posttranscriptional regulator A)
- ELOB (elongin B)
- SND1 (staphylococcal nuclease and tudor domain containing 1)
- ELOC (elongin C)
- LIN28B (lin-28 RNA binding posttranscriptional regulator B)
- DIS3L2 (DIS3 like 3'-5' exoribonuclease 2)
- ZSWIM8 (zinc finger SWIM-type containing 8)
- PARN (poly(A)-specific ribonuclease)
- TENT4B (terminal nucleotidyltransferase 4B)
- TUT4 (terminal uridylyl transferase 4)
